Bicoronal synostosis
Homo sapiens, DisGeNET, all sources

UMLS: C4021164
Class: Congenital Abnormality

Score 0.1 to 0.3 (5):
FGFR1, FGFR3, FGFR2, MSX2, RECQL4

Score below 0.1, mostly text-mined (1):
- TWIST1 (twist family bHLH transcription factor 1)
